# CEBPA (CCAAT enhancer binding protein alpha)

Organism: Homo sapiens
Source: ChEA3, Enrichr query co-occurrence library
Content: the 300 genes that most often appear with the factor in gene lists submitted for enrichment analysis

Co-occurring genes (299):
FOS, EGR1, BHLHE40, JUN, CDKN1A, CEBPB, NCOA3, DLEC1, APOE, CEBPD, HMOX1, MYC, HOOK2, PPARG, DDR2, DUSP12, ZFP36, DDIT4, KLF4, CCND1, JUNB, PXDN, MAFB, ITM2C, RGS2,
ID2, SGK1, TXNIP, PTP4A3, AURKB, TINAGL1, CXXC1, LGALS3, C3, ATF3, DUSP6, FANCA, GADD45B, CSTB, IER3, IRF8, TIMP2, PYGL, CD44, CXCR4, STAT1, BTG2, DHRS3, CSF1R, S100A4,
CD14, GRN, EGR2, TGFBI, BCL6, NFKBIA, ANXA1, POLR2D, RHOB, CD74, ID3, GADD45A, IGFBP4, MGST1, JUND, LPL, FABP5P1, CTSD, HSPB1, LGALS1, CD36, TSC22D3, SOCS3, IRF1, SMAD3,
FOSL2, ABCA1, NDRG1, CFD, ID1, CTSS, COL1A1, IFITM3, VIM, RUNX1, PLIN2, EPAS1, TOX4, CTSH, TGM2, GDF15, SOAT2, CAT, PLPPR3, MGLL, NOTCH1, TRIB1, G0S2, GATD3, ICAM1,
THBS1, ITGB2, CTDSP2, GPX3, ETS1, AHNAK, CXCL10, NFIL3, CLU, FOSB, PRNP, IGFBP3, CORO1A, INSIG1, FASN, STAT3, FOXO1, BTG1, GADD45G, FN1, SERPINE1, TYROBP, CCN2, B2M, ANXA2,
ZFP36L1, ALDH2, ADM, DUSP4, MRTFA, FHL2, KLF6, RXRA, CITED2, NR4A1, SELENOP, PRKCD, LGALS3BP, CCL2, PIK3R1, S100A6, DGAT2, TGFBR2, EMP1, GLUL, GHR, SLC38A1, FADS1, ALDH1A1, TRAF3,
GSN, GC, CYP1B1, GPNMB, CA2, SOX4, BCL3, PTGS2, MAF, CTSC, IRF7, XBP1P1, SERPINE2, LMO2, TNFAIP2, CCND2, HTRA1, NUPR1, DNPEP, SDC4, LRIG1, PCDHB16, ITGB5, ACSL1, SOCS2,
LGMN, CD9, SPI1, IDH1, ADRB2, CTSB, GATA3, KLF2, FCER1G, LMNA, SPARC, PLPP3, ZFP36L2, FZR1, PFKFB3, SREBF1, PHLDA1, C1QB, NFE2L2, C1QA, VEGFA, IGF1, S100A10, KCTD12, IRS2,
FOXO3, LONP1, GBP2, MT2A, DUSP5, ERRFI1, FGFR3, TSPO, S100A9, CHEK2, FCGRT, BCL2, LAPTM5, ZBTB16, LY6E, ETS2, PKN1, SDC1, RAC2, GLRX, SOX9, EPHX1, CAV1, NRP1, S100A8,
CCN1, ANGPTL4, HSPA1A, LCN2, SULF2, C1D, FOSL1, CTSZ, HHEX, LGALS13, COTL1, EDN1, SLC40A1, PTPRF, TNFAIP3, CST3, PDK4, SQSTM1, PLAU, PRKCSH, GATA2, HIF1A, TUBB6, CNRIP1, CXCL12,
ANPEP, GPX1, TIMP3, UCP2, IGFBP7, ARL4C, TNFRSF1A, PPY, CELSR1, MPEG1, SYK, MAFF, C1QC, PHGDH, CREG1, HPGD, SLC1A5, THBD, DRAM1, BASP1, APP, NR3C1, CNTN1, DPYSL2, PSMB8,
PTPN6, LDHA, IGFBP2, TNS1, HCK, HECA, VSIG2, ZMIZ1, PRKCH, FTH1, RGCC, HOOK1, LSP1, GJA1, PTPRC, HSPA8, CD68, PLTP, SERPINF1, CXCL2, EFNA1, TIMP1, SERPINB8, MMP9
